Bacillus subtilis subsp. subtilis str. 168: curated Gene Ontology annotations (part 4 of 6)
Source: UniProt-GOA
Evidence codes: EXP inferred from experiment; IDA direct assay; IEP expression pattern; IGC genomic context; IGI genetic interaction; IMP mutant phenotype; IPI physical interaction; ISA sequence alignment; ISS sequence or structural similarity; NAS non-traceable author statement; TAS traceable author statement

catalase activity (molecular function, GO:0004096)
- ydbD (Manganese catalase): enables, ISS
- katA (Vegetative catalase): enables, EXP PMID:8180695

chitosanase activity (molecular function, GO:0016977)
- csn: enables, IDA PMID:23065029

chloride ion binding (molecular function, GO:0031404)
- rnpA: enables, IDA PMID:11258888

chorismate mutase activity (molecular function, GO:0004106)
- aroH: enables, IDA PMID:2105742

citrate synthase activity (molecular function, GO:0036440)
- mmgD: enables, EXP PMID:28956599; enables, ISS
- citA (Citrate synthase 1): enables, EXP PMID:8045898

citrate:proton symporter activity (molecular function, GO:0015531)
- cimH: enables, IDA PMID:11566984

cobalt ion binding (molecular function, GO:0050897)
- bacB: enables, IDA PMID:20445239; enables, IDA PMID:19776011

core promoter sequence-specific DNA binding (molecular function, GO:0001046)
- cymR: enables, IDA (has input UniProtKB:O32029) PMID:17056751; enables, IDA PMID:18974048
- tnrA: enables, IMP PMID:11719184

crossover junction DNA endonuclease activity (molecular function, GO:0008821)
- recU: enables, EXP PMID:14701911

cyclic-di-AMP phosphodiesterase activity (molecular function, GO:0106409)
- gdpP: enables, EXP PMID:19901023
- pgpH (Cyclic-di-AMP phosphodiesterase PgpH): enables, ISS

cyclic-di-GMP binding (molecular function, GO:0035438)
- motI: enables, IDA PMID:23893111; enables, IDA PMID:29196522

cyclic-guanylate-specific phosphodiesterase activity (molecular function, GO:0071111)
- pdeH (Cyclic di-GMP phosphodiesterase PdeH): enables, IDA PMID:23893111

cystathionine beta-synthase activity (molecular function, GO:0004122)
- mccA: enables, IDA PMID:17056751
- cysK: enables, IDA PMID:17056751

cystathionine gamma-lyase activity (molecular function, GO:0004123)
- mccB: enables, IDA PMID:17056751

cysteine desulfurase activity (molecular function, GO:0031071)
- iscS1 (Putative cysteine desulfurase IscS 1): enables, ISS
- iscS2 (Putative cysteine desulfurase IscS 2): enables, ISS
- nifS (Putative cysteine desulfurase NifS): enables, ISS
- sufS (Cysteine desulfurase SufS): enables, EXP PMID:27382962

cysteine synthase activity (molecular function, GO:0004124)
- mccA: enables, IDA PMID:17056751
- cysK: enables, IDA PMID:17056751

dTDP-glucose 4,6-dehydratase activity (molecular function, GO:0008460)
- rfbB (dTDP-glucose 4,6-dehydratase): enables, EXP PMID:22960854

dTTP diphosphatase activity (molecular function, GO:0036218)
- maf: enables, EXP PMID:24210219

dUTP diphosphatase activity (molecular function, GO:0004170)
- yosS: enables, IDA PMID:15939294

deacetylase activity (molecular function, GO:0019213)
- pdaA (Peptidoglycan-N-acetylmuramic acid deacetylase PdaA): enables, IDA PMID:15687192

deoxyribose-phosphate aldolase activity (molecular function, GO:0004139)
- deoC (Deoxyribose-phosphate aldolase): enables, EXP PMID:8550462

deoxyuridine phosphorylase activity (molecular function, GO:0047847)
- pdp (Pyrimidine-nucleoside phosphorylase): enables, ISS

diadenylate cyclase activity (molecular function, GO:0106408)
- disA: enables, IDA PMID:34073022; enables, EXP PMID:18439896

diamine N-acetyltransferase activity (molecular function, GO:0004145)
- bltD (Spermine/spermidine N(1)-acetyltransferase): enables, EXP PMID:10359661
- paiA: enables, IDA PMID:16210326

diaminopimelate epimerase activity (molecular function, GO:0008837)
- racX: enables, EXP PMID:28894939

diguanylate cyclase activity (molecular function, GO:0052621)
- dgcP (Diguanylate cyclase DgcP): enables, IDA PMID:23893111
- dgcK (Diguanylate cyclase DgcK): enables, IDA PMID:23893111
- dgcW (Diguanylate cyclase DgcW): enables, IDA PMID:23893111

dihydrofolate synthase activity (molecular function, GO:0008841)
- folC (Dihydrofolate synthase/folylpolyglutamate synthase): enables, ISS

dihydrolipoyl dehydrogenase (NADH) activity (molecular function, GO:0004148)
- bfmBC (Dihydrolipoyl dehydrogenase): enables, ISS

dihydrolipoyllysine-residue succinyltransferase activity (molecular function, GO:0004149)
- odhB (Dihydrolipoyllysine-residue succinyltransferase component of 2-oxoglutarate dehydrogenase complex): enables, ISS

double-stranded DNA 3'-5' DNA exonuclease activity (molecular function, GO:0008311)
- mrfB: enables, IDA PMID:38661211

electron transfer activity (molecular function, GO:0009055)
- fer: enables, IDA PMID:12538057

endonuclease activity (molecular function, GO:0004519)
- mutSB: NOT enables, IDA PMID:38177497

endopeptidase activity (molecular function, GO:0004175)
- cwlT (Bifunctional muramidase/DL-endopeptidase CwlT): enables, IDA PMID:18305117

enoyl-[acyl-carrier-protein] reductase (NADH) activity (molecular function, GO:0004318)
- fabI: enables, IDA PMID:11007778
- fabL: enables, IDA PMID:11007778

enoyl-[acyl-carrier-protein] reductase (NADPH) activity (molecular function, GO:0141148)
- fabL: enables, EXP PMID:11007778

enzyme binding (molecular function, GO:0019899)
- brxC: enables, IPI with UniProtKB:O34425 PMID:33722570; enables, IPI with UniProtKB:P09124 PMID:33722570; enables, IPI with UniProtKB:P50736 PMID:33722570

epoxyqueuosine reductase activity (molecular function, GO:0052693)
- queG (Epoxyqueuosine reductase): enables, EXP PMID:26230193

fatty acid binding (molecular function, GO:0005504)
- cypB: enables, IDA PMID:15122913
- cypD: enables, IDA PMID:15122913

flavin adenine dinucleotide binding (molecular function, GO:0050660)
- cypB: enables, IDA PMID:15122913
- cypD: enables, IDA PMID:15122913

forked DNA-dependent helicase activity (molecular function, GO:0061749)
- recG: enables, IDA PMID:34073022

formaldehyde dehydrogenase (NAD+) activity (molecular function, GO:0018467)
- yycR (Glutathione-independent formaldehyde dehydrogenase): enables, EXP PMID:39470218

formate dehydrogenase (quinone) activity (molecular function, GO:0036397)
- fdhE: enables, IDA PMID:34748728
- forC: enables, IDA PMID:34748728

formimidoylglutamase activity (molecular function, GO:0050415)
- hutG (Formimidoylglutamase): enables, EXP PMID:4990470

four-way junction DNA binding (molecular function, GO:0000400)
- disA: enables, IDA PMID:34073022
- recG: enables, IDA PMID:34073022

fructose 1,6-bisphosphate 1-phosphatase activity (molecular function, GO:0042132)
- glpX: enables, IMP PMID:19270101

galactarate dehydratase activity (molecular function, GO:0008867)
- garD (Probable galactarate dehydratase (L-threo-forming)): enables, ISS

glucokinase activity (molecular function, GO:0004340)
- glcK (Glucokinase): enables, IMP PMID:9620975

glucosamine-6-phosphate deaminase activity (molecular function, GO:0004342)
- nagB (Glucosamine-6-phosphate deaminase 1): enables, EXP PMID:15755726

glucose-1-phosphate thymidylyltransferase activity (molecular function, GO:0008879)
- rmlA (Glucose-1-phosphate thymidylyltransferase): enables, EXP PMID:22960854

glutamate binding (molecular function, GO:0016595)
- glnA: enables, IDA PMID:24158439; enables, IDA PMID:25691471

glutamine synthetase activity (molecular function, GO:0004356)
- glnA: enables, EXP PMID:24158439; enables, EXP PMID:12139611

glyceraldehyde-3-phosphate dehydrogenase (NAD+) (phosphorylating) activity (molecular function, GO:0004365)
- gapB: enables, EXP PMID:10799476; enables, ISS
- gapA: enables, IDA PMID:10799476

glyceraldehyde-3-phosphate dehydrogenase (NADP+) (phosphorylating) activity (molecular function, GO:0047100)
- gapB: enables, EXP PMID:10799476

glyceraldehyde-3-phosphate dehydrogenase (phosphorylating, [NAD(P)+] ) activity (molecular function, GO:0043891)
- gapB: enables, IDA PMID:10799476

glycerol kinase activity (molecular function, GO:0004370)
- glpK: enables, ISS

glycerol-3-phosphate dehydrogenase [NAD(P)+] activity (molecular function, GO:0047952)
- gpsA (Glycerol-3-phosphate dehydrogenase [NAD(P)+]): enables, IDA PMID:7592341

glycerophosphodiester phosphodiesterase activity (molecular function, GO:0008889)
- yhdW (Putative glycerophosphodiester phosphodiesterase YhdW): enables, ISS
- glpQ (Glycerophosphodiester phosphodiesterase): enables, EXP PMID:27780866

glycine C-acetyltransferase activity (molecular function, GO:0008890)
- kbl: enables, ISS

glycine oxidase activity (molecular function, GO:0043799)
- thiO: enables, IDA PMID:11744710; enables, EXP PMID:19864430; enables, EXP PMID:9827558

glycolate dehydrogenase activity (molecular function, GO:0019154)
- glcD: enables, ISS
- glcF: enables, ISS

guanine phosphoribosyltransferase activity (molecular function, GO:0052657)
- hprT (Hypoxanthine-guanine phosphoribosyltransferase): enables, ISS

heme A synthase activity (molecular function, GO:0120547)
- ctaA: enables, EXP PMID:15236569; enables, EXP PMID:16321940; enables, IDA PMID:30397130

heme binding (molecular function, GO:0020037)
- cypB: enables, IDA PMID:15122913
- cypX: enables, IDA PMID:20690619
- cypD: enables, IDA PMID:15122913
- hemAT: enables, IDA PMID:10676961

heptaprenylglyceryl phosphate synthase activity (molecular function, GO:0120536)
- pcrB: enables, EXP PMID:24684232; enables, IDA PMID:21761520

holo-[acyl-carrier-protein] synthase activity (molecular function, GO:0008897)
- sfp: enables, EXP PMID:9484229; enables, EXP PMID:11451672

homoserine dehydrogenase activity (molecular function, GO:0004412)
- hom: enables, EXP PMID:33046675; enables, ISS

hydrolase activity (molecular function, GO:0016787)
- yndL (UPF0714 protein YndL): enables, IDA PMID:26158264
- yoqZ (SPbeta prophage-derived UPF0714 protein YoqZ): enables, IDA PMID:26158264

hydroquinone:oxygen oxidoreductase activity (molecular function, GO:0052716)
- cotA: enables, EXP PMID:20200715; enables, EXP PMID:18307408; enables, EXP PMID:22481612

hydroxymethylglutaryl-CoA lyase activity (molecular function, GO:0004419)
- yngG (Hydroxymethylglutaryl-CoA lyase YngG): enables, ISS

hypoxanthine phosphoribosyltransferase activity (molecular function, GO:0004422)
- hprT: enables, ISS

identical protein binding (molecular function, GO:0042802)
- yknZ: enables, IPI with UniProtKB:O31712 PMID:22707703
- scpA (Segregation and condensation protein A): enables, IPI with UniProtKB:P35154 PMID:21630458; enables, IPI with UniProtKB:P35154 PMID:23353789
- flhF (Flagellar biosynthesis protein FlhF): enables, IPI with UniProtKB:Q01960 PMID:17699634; enables, IPI with UniProtKB:Q01960 PMID:22056770
- abrB: enables, IPI with UniProtKB:P08874 PMID:19000822; enables, IPI with UniProtKB:P08874 PMID:25308864
- spoVT (Stage V sporulation protein T): enables, IPI with UniProtKB:P37554 PMID:19000822
- pucM (5-hydroxyisourate hydrolase): enables, IPI with UniProtKB:O32142 PMID:16782815
- ftsZ: enables, IPI with UniProtKB:P17865 PMID:16796675; enables, IPI with UniProtKB:P17865 PMID:17662947; enables, IPI with UniProtKB:P17865 PMID:21224850
- smc (Chromosome partition protein Smc): enables, IPI with UniProtKB:P51834 PMID:12100548; enables, IPI with UniProtKB:P51834 PMID:21630458
- yknX: enables, IPI with UniProtKB:O31710 PMID:22707703
- cymR: enables, IPI with UniProtKB:O34527 PMID:21624051
- divIVA (Septum site-determining protein DivIVA): enables, IPI with UniProtKB:P71021 PMID:18296522; enables, IPI with UniProtKB:P71021 PMID:18363795; enables, IPI with UniProtKB:P71021 PMID:20502438
- dnaA: enables, IPI with UniProtKB:P05648 PMID:21630458; enables, IPI with UniProtKB:P05648 PMID:27281207
- rtpA (Tryptophan RNA-binding attenuator protein inhibitory protein): enables, IPI with UniProtKB:O31466 PMID:19164760; enables, IPI with UniProtKB:O31466 PMID:20713740
- cotE (Spore coat morphogenetic protein CotE): enables, IPI with UniProtKB:P14016 PMID:19304857
- rnz: enables, IPI with UniProtKB:P54548 PMID:16518398; enables, IPI with UniProtKB:P54548 PMID:22940585
- ndoAI (Antitoxin EndoAI): enables, IPI with UniProtKB:P96621 PMID:17416361
- clpP: enables, IPI with UniProtKB:P80244 PMID:20305655
- azr (FMN-dependent NADPH-azoreductase): enables, IPI with UniProtKB:O07529 PMID:19682074
- yosS: enables, IPI with UniProtKB:O34919 PMID:15939294
- rnjA: enables, IPI with UniProtKB:Q45493 PMID:18204464; enables, IPI with UniProtKB:Q45493 PMID:21764917; enables, IPI with UniProtKB:Q45493 PMID:21893285
- yabA: enables, IPI with UniProtKB:P37542 PMID:16461910; enables, IPI with UniProtKB:P37542 PMID:21630458
- glnR (HTH-type transcriptional regulator GlnR): enables, IPI with UniProtKB:P37582 PMID:18195355; enables, IPI with UniProtKB:P37582 PMID:18331450
- pdxS (Pyridoxal 5'-phosphate synthase subunit PdxS): enables, IPI with UniProtKB:P37527 PMID:17159152
- ktrA (Ktr system potassium uptake protein A): enables, IPI with UniProtKB:O32080 PMID:23598340
- pdxT (Pyridoxal 5'-phosphate synthase subunit PdxT): enables, IPI with UniProtKB:P37528 PMID:17159152; enables, IPI with UniProtKB:P37528 PMID:19523954
- rny (Ribonuclease Y): enables, IPI with UniProtKB:O31774 PMID:21803996
- sepF: enables, IPI with UniProtKB:O31728 PMID:16796675; enables, IPI with UniProtKB:O31728 PMID:21224850; enables, IPI with UniProtKB:O31728 PMID:21630458
- ohrR: enables, IDA PMID:16209951
- deoR (Deoxyribonucleoside regulator): enables, IPI with UniProtKB:P39140 PMID:24863636
- tal (Transaldolase): enables, IPI with UniProtKB:P19669 PMID:22212631
- ctpB: enables, IPI with UniProtKB:O35002 PMID:24243021
- kinA: enables, IPI with UniProtKB:P16497 PMID:19040634; enables, IPI with UniProtKB:P16497 PMID:19561131; enables, IPI with UniProtKB:P16497 PMID:22670053
- desK (Sensor histidine kinase DesK): enables, IPI with UniProtKB:O34757 PMID:19805278
- yojM (Superoxide dismutase-like protein YojM): enables, IMP PMID:15897454
- tasA: enables, IPI with UniProtKB:P54507 PMID:20080671
- copA (Copper-exporting P-type ATPase): enables, IPI with UniProtKB:O32220 PMID:22077885

inositol monophosphate phosphatase activity (molecular function, GO:0052834)
- suhB: enables, EXP PMID:27784292

intramolecular oxidoreductase activity, transposing C=C bonds (molecular function, GO:0016863)
- bacB: enables, IDA PMID:22483065; enables, IDA PMID:19776011

iron ion binding (molecular function, GO:0005506)
- cypB: enables, ISS
- nagA: enables, IDA PMID:14557261
- bacB: enables, IDA PMID:19776011; enables, IDA PMID:20445239
- cypX: enables, IDA PMID:20690619
- cypD: enables, ISS

iron-sulfur cluster binding (molecular function, GO:0051536)
- splB: enables, IDA PMID:11470912

isocitrate dehydrogenase (NADP+) activity (molecular function, GO:0004450)
- icd (Isocitrate dehydrogenase [NADP]): enables, ISS

isomerase activity (molecular function, GO:0016853)
- ywhB (2-hydroxymuconate tautomerase): enables, IDA PMID:17902707

levansucrase activity (molecular function, GO:0050053)
- sacB (Levansucrase): enables, EXP PMID:14517548; enables, EXP PMID:18596022; enables, EXP PMID:33303628

lipoate synthase activity (molecular function, GO:0016992)
- lipA: enables, IGI PMID:19820084

lipoate-protein ligase activity (molecular function, GO:0016979)
- lplJ: enables, IDA PMID:21338420
- lipM: NOT enables, IGI PMID:20882995

lipoyl(octanoyl) transferase activity (molecular function, GO:0033819)
- lipL: enables, IDA PMID:21338421
- lipM: enables, IDA PMID:20882995; enables, IGI with UniProtKB:P60720 PMID:21338420

lipoyltransferase activity (molecular function, GO:0017118)
- lplJ: enables, IDA PMID:21338420

lysine racemase activity (molecular function, GO:0018113)
- racX: enables, EXP PMID:28894939

lysozyme activity (molecular function, GO:0003796)
- cwlT: enables, IDA PMID:18305117
- cwlQ: enables, EXP PMID:20609359

lytic exotransglycosylase activity (molecular function, GO:0140100)
- cwlQ: enables, EXP PMID:20609359

mRNA 3'-UTR binding (molecular function, GO:0003730)
- citB: enables, IDA PMID:10468622

mRNA binding (molecular function, GO:0003729)
- citB: enables, IDA PMID:10468622

magnesium ion binding (molecular function, GO:0000287)
- glnA: enables, IDA PMID:24158439; enables, IDA PMID:25691471
- yosS: enables, IDA PMID:15939294
- yvdM: enables, ISS
- queE: enables, IDA PMID:23194065
- pabB: enables, ISS
- tagO (Probable undecaprenyl-phosphate N-acetylglucosaminyl 1-phosphate transferase): enables, ISS

malate dehydrogenase (decarboxylating) (NAD+) activity (molecular function, GO:0004471)
- mleA (NAD-dependent malic enzyme 1): enables, EXP PMID:16788182
- maeA (NAD-dependent malic enzyme 2): enables, EXP PMID:16788182; enables, EXP PMID:12949160
- malS (NAD-dependent malic enzyme 3): enables, EXP PMID:16788182

malate dehydrogenase (decarboxylating) (NADP+) activity (molecular function, GO:0004473)
- ytsJ (Bifunctional malic/malolactic enzyme): enables, EXP PMID:33824210; enables, EXP PMID:16788182

malate:proton symporter activity (molecular function, GO:0015366)
- cimH: enables, EXP PMID:11566984

malolactic enzyme activity (molecular function, GO:0043883)
- ytsJ: enables, EXP PMID:33824210

maltose O-acetyltransferase activity (molecular function, GO:0008925)
- maa (Probable maltose O-acetyltransferase): enables, ISS

manganese ion binding (molecular function, GO:0030145)
- gpmI: enables, IDA PMID:9830105
- tagO: enables, ISS

mannan endo-1,4-beta-mannosidase activity (molecular function, GO:0016985)
- gmuG (Mannan endo-1,4-beta-mannosidase): enables, EXP PMID:19441796

metal ion binding (molecular function, GO:0046872)
- yngG: enables, ISS
- splB: enables, IDA PMID:11470912

metallocarboxypeptidase activity (molecular function, GO:0004181)
- ypwA: enables, IDA PMID:19544567

methionine racemase activity (molecular function, GO:0018111)
- racX: enables, EXP PMID:28894939

methylglyoxal synthase activity (molecular function, GO:0008929)
- mgsA (Methylglyoxal synthase): enables, IDA PMID:21992469

methylmalonate-semialdehyde dehydrogenase (acylating, NAD+) activity (molecular function, GO:0004491)
- iolA (Malonate-semialdehyde dehydrogenase): enables, EXP PMID:21515690; enables, EXP PMID:16332250; enables, EXP PMID:18310071

molecular adaptor activity (molecular function, GO:0060090)
- rnpA: enables, EXP PMID:11258888

molybdate ion binding (molecular function, GO:0030973)
- yvgL (Putative ABC transporter substrate-binding lipoprotein YvgL): enables, ISS

nicotinate phosphoribosyltransferase activity (molecular function, GO:0004516)
- pncB (Nicotinate phosphoribosyltransferase): enables, ISS

nitric-oxide synthase activity (molecular function, GO:0004517)
- nos: enables, IDA PMID:11856757

nuclease activity (molecular function, GO:0004518)
- yokF (SPbeta prophage-derived endonuclease YokF): enables, IMP PMID:11584000

nucleotidyltransferase activity (molecular function, GO:0016779)
- ywlC: enables, IDA PMID:23072323

oligo-1,6-glucosidase activity (molecular function, GO:0004574)
- malL (Oligo-1,6-glucosidase 1): enables, EXP PMID:24015933; enables, EXP PMID:10229946; enables, EXP PMID:9573215

ornithine racemase activity (molecular function, GO:0050157)
- racX: enables, EXP PMID:28894939

oxalate decarboxylase activity (molecular function, GO:0046564)
- oxdD: enables, IDA PMID:11546787
- oxdC (Oxalate decarboxylase OxdC): enables, EXP PMID:11546787; enables, EXP PMID:12056897; enables, EXP PMID:10960116

oxaloacetate decarboxylase activity (molecular function, GO:0008948)
- mleA: enables, EXP PMID:16788182
- ytsJ: enables, EXP PMID:16788182
- maeA: enables, EXP PMID:16788182
- malS: enables, EXP PMID:16788182
- yisK: enables, IDA PMID:38047707

oxaloacetate tautomerase activity (molecular function, GO:0050163)
- yisK: enables, IDA PMID:38287013

oxidoreductase activity, acting on diphenols and related substances as donors, oxygen as acceptor (molecular function, GO:0016682)
- qoxC: enables, ISS
- qoxB: enables, ISS
- qoxA: enables, ISS
- qoxD: enables, ISS

oxidoreductase activity, acting on paired donors, with incorporation or reduction of molecular oxygen, reduced flavin or flavoprotein as one donor, and incorporation of one atom of oxygen (molecular function, GO:0016712)
- cypB: enables, IDA PMID:15122913; enables, EXP PMID:14741768
- cypD: enables, IDA PMID:15122913; enables, EXP PMID:15375636

oxidoreductase activity, acting on paired donors, with incorporation or reduction of molecular oxygen, reduced iron-sulfur protein as one donor, and incorporation of one atom of oxygen (molecular function, GO:0016713)
- cypX: enables, IDA PMID:20690619

oxidoreductase activity, acting on the CH-CH group of donors, NAD or NADP as acceptor (molecular function, GO:0016628)
- bacG: enables, IDA PMID:22765234; enables, IDA PMID:23519407

oxidoreductase activity, acting on the CH-OH group of donors, NAD or NADP as acceptor (molecular function, GO:0016616)
- ntdC: enables, IDA PMID:23586652
- iolX: enables, IDA PMID:20133360
- yueD: enables, ISS

oxoglutarate dehydrogenase (succinyl-transferring) activity (molecular function, GO:0004591)
- odhA (2-oxoglutarate dehydrogenase E1 component): enables, ISS

penicillin amidase activity (molecular function, GO:0008953)
- yxeI (Penicillin V acylase): enables, EXP PMID:21978958; enables, EXP PMID:16511127

peptidase activity (molecular function, GO:0008233)
- ftsH: enables, IDA PMID:15386101
- spoIIGA: enables, IMP PMID:21362630
- ctpB: enables, IDA PMID:24243021

peptide binding (molecular function, GO:0042277)
- ctpB: enables, IDA PMID:24243021

peptidoglycan beta-N-acetylmuramidase activity (molecular function, GO:0033922)
- namZ (Peptidoglycan beta-N-acetylmuramidase NamZ): enables, EXP PMID:33684445

peptidoglycan binding (molecular function, GO:0042834)
- prkC: enables, IDA PMID:18984160

peptidoglycan glycosyltransferase activity (molecular function, GO:0008955)
- ponA: enables, ISS
- pbpD (Penicillin-binding protein 4): enables, ISS
- pbpG (Penicillin-binding protein 2D): enables, ISS
- ftsW: enables, ISS
- pbpF (Penicillin-binding protein 1F): enables, ISS
- rodA: enables, EXP PMID:27525505

peptidyl-tRNA hydrolase activity (molecular function, GO:0004045)
- pth: enables, IDA PMID:38183984

phosphatase activity (molecular function, GO:0016791)
- ntdB: enables, IDA PMID:23586652

phosphate acetyltransferase activity (molecular function, GO:0008959)
- acuA: enables, IDA PMID:39019872

phosphate ion binding (molecular function, GO:0042301)
- rnpA: enables, IDA PMID:11258888

phosphatidate cytidylyltransferase activity (molecular function, GO:0004605)
- cdsA (Phosphatidate cytidylyltransferase): enables, ISS

phosphatidylserine decarboxylase activity (molecular function, GO:0004609)
- psd: enables, EXP PMID:9422599

phosphoenolpyruvate-protein phosphotransferase activity (molecular function, GO:0008965)
- ptsI: enables, ISS

phosphoglycerate dehydrogenase activity (molecular function, GO:0004617)
- serA: enables, ISS

phosphoglycerate mutase activity (molecular function, GO:0004619)
- gpmI: enables, IDA PMID:9830105

phosphoprotein phosphatase activity (molecular function, GO:0004721)
- fliY: enables, IDA PMID:12920116
- desK: enables, IDA PMID:15090506; enables, IDA PMID:19805278

phosphopyruvate hydratase activity (molecular function, GO:0004634)
- eno: enables, EXP PMID:9988532

phosphoribosylformylglycinamidine synthase activity (molecular function, GO:0004642)
- purL: enables, IDA PMID:15301530

phosphotransferase activity, alcohol group as acceptor (molecular function, GO:0016773)
- ccrZ: enables, IDA PMID:35576203

phosphotransferase activity, for other substituted phosphate groups (molecular function, GO:0016780)
- tagO: enables, ISS

potassium:proton symporter activity (molecular function, GO:0015387)
- kimA: enables, EXP PMID:32005818

proline dehydrogenase activity (molecular function, GO:0004657)
- putC (1-pyrroline-5-carboxylate dehydrogenase 2): enables, IMP PMID:22139509
- fadM: enables, ISS
- putB: enables, IDA PMID:22139509
